Relations of Homo sapiens TCF7L2 in MSigDB transcription factor motif sets, through Pathway Commons

TCF7L2 has its expression controlled by AHR; ALX4; BPTF; CRX; CUX1; ESR1; ESRRA; FOXA1; FOXC1; FOXD1; FOXD3; FOXF2; FOXI1; FOXJ1; FOXL1; FOXO4; GATA4; HNF1A; IRF1; LEF1; MAZ; MEIS1; MYOG; PAX2; PAX5.
TCF7L2 has its expression controlled by PAX8; REL; SP1; SRY; STAT1; STAT2; STAT3; TCF4; TFCP2.